# Flavonoid Biosynthesis

Organism: Rattus norvegicus
Source: SMPDB, Enrichment Map gene sets
Note: members projected from human orthologs

Genes (2):
- Cyp2d5 (cytochrome P450, family 2, subfamily d, polypeptide 5)
- Cyp2u1 (cytochrome P450, family 2, subfamily u, polypeptide 1)

Identifier: SMP0012021
